Contopus virens: curated Gene Ontology annotations
Source: UniProt-GOA
Evidence codes: ISS sequence or structural similarity

mitochondrial inner membrane (cellular component, GO:0005743)
- MT-CYB (Cytochrome b): located in, ISS
